GO term: cell-matrix adhesion involved in ameboidal cell migration
Species: Macaca mulatta
Database: Gene Ontology annotations
Description: The binding of a cell to the extracellular matrix that contributes to the directed movement of an ameboid cell.
Identifier: GO:0003366
Parent terms: is a cell-matrix adhesion; part of ameboidal-type cell migration
Aspect: biological process
Evidence codes: IEA electronic annotation

Genes annotated directly (2):
- ITGA4 (integrin subunit alpha 4): involved in, IEA
- ITGB7 (integrin subunit beta 7): involved in, IEA
